# glucose transporter type 1 deficiency syndrome 1

Organism: Xenopus tropicalis
Source: Alliance of Genome Resources disease annotations
Evidence codes: IEA electronic annotation

A glucose transporter type 1 deficiency syndrome characterized by infantile-onset epileptic encephalopathy associated with delayed development, acquired microcephaly, and complex movement disorders.

Associated genes (1):
- slc2a1 (solute carrier family 2 (facilitated glucose transporter), member 1): implicated via orthology, IEA based on SLC2A1 (Hsa); IEA based on Slc2a1 (Mmu)

Identifier: DOID:0070561
Synonyms: classic glucose transporter type 1 deficiency syndrome; classic GLUT1 deficiency syndrome; classic GLUT1-DS; De Vivo disease; Encephalopathy Due To Glut1 Deficiency; GLUT1 deficiency syndrome 1
Parent terms: is a glucose transporter type 1 deficiency syndrome
